Gene set: pai2
Species: Homo sapiens
Database: Harmonizome dataset GeneRIF Biological Term Annotations
Set type: biological term
Association: gene-biological term associations from literature-supported statements describing functions of genes
Measurement: association by literature curation

Genes (13):
- ACTA2 (actin alpha 2, smooth muscle)
- ASCC1 (activating signal cointegrator 1 complex subunit 1)
- IL6 (interleukin 6)
- MAZ (MYC associated zinc finger protein)
- PLAT (plasminogen activator, tissue type)
- PLAU (plasminogen activator, urokinase)
- PSMB1 (proteasome 20S subunit beta 1)
- RB1 (RB transcriptional corepressor 1)
- SERPINB2 (serpin family B member 2)
- SERPINE1 (serpin family E member 1)
- TRIP4 (thyroid hormone receptor interactor 4)
- VTN (vitronectin)
- ZFP36 (ZFP36 zinc finger CCCH-type)
